Neuroendocrine convertase 1 (PCSK1)
Therapeutic Target Database, literature-reported target

Gene: PCSK1
Synonyms: Proprotein convertase 1; Prohormone convertase 1; PCSK1; PC1; NEC 1
Class: Peptidase
EC number: EC 3.4.21.93
Function: Involved in the processing of hormone and other protein precursors at sites comprised of pairs of basic amino acid residues. Substrates include POMC, renin, enkephalin, dynorphin, somatostatin and insulin.

Drugs by highest clinical status
Investigative: Phenylacetyl-Arg-Val-Arg-4-amidinobenzylamide (inhibitor)
